integrator complex
Homo sapiens, Harmonizome dataset COMPARTMENTS Text-mining Protein Localization Evidence Scores

A protein complex that stably associates with the C-terminus of RNA polymerase II and mediates 3'-end processing of small nuclear RNAs generated by RNA polymerase II. (Gene Ontology, GO_0032039)

Set type: cellular component
Association: protein-cellular component associations from automated text-mining of biomedical literature
Measurement: association by text-mining

Genes (162):
INTS6, RPAP2, INTS7, CREBBP, INTS12, INTS1, HIPK4, INTS4, CITED4, MIR192, INTS11, INTS3, INTS5, TRPV1, INIP, SLC39A3, IL19, TRIP4, SESTD1, NCOA1, INTS9, PIEZO1, TRPA1, SLC6A16, SLC6A9,
RANBP10, WNK3, SLC6A13, SLC39A1, STK16, SLC6A12, LHX9, PLEKHF1, FOXE3, SLC6A14, SLC6A18, OSBP2, TRPV2, SLC6A20, SLC6A17, SLC6A15, RGS9BP, OSBPL8, GSTK1, SLC6A11, GPBAR1, GJB5, JAG2, SLC6A5, CCAR2,
CPSF3, OSBPL3, SLC6A8, POLR2A, GIT1, IKZF3, CPSF1, MESP1, PCP2, HIPK1, NPW, NABP2, SPIB, VIP, CPSF2, HCN3, G6PC2, RANBP9, ARHGEF28, MIR21, ADORA2B, RDH11, STAM2, G6PC3, PYCR1,
TRAPPC10, HIPK3, TUBG1, RGS7BP, TPSG1, SFTPA2, SMAD5, TADA3, ZFP36, CLCNKB, SLC6A3, LHX2, TRPV4, RBBP9, CBFA2T3, KCNQ4, ANKK1, MAF1, DICER1, SLC6A19, FOXO1, SHD, CYTH2, GAS1, CRH,
NPY, AKT1, CDX1, NFAT5, SLC6A6, TRPM3, GNB5, CRK, WNK4, BIK, TRPM8, STAM, TP53, TBP, XPO5, CCNH, DRD2, CCNC, ERG, PIF1, PPP1R1B, SMAD9, LMX1B, FOS, IDH1,
CCR2, GHRL, VAV1, INS, GNRH1, NFATC1, IL31RA, PPFIA3, CDC73, NFATC2, HCRTR2, WAS, APOLD1, GRPR, SFTPA1, SH3BP5, NR1H4, KAT2B, PPFIA1, FGF21, BCKDHB, SMAD7, CARM1, TAFAZZIN, LPO,
RARS1, ADAMTS2, BCL2L1, CDK8, CLINT1, KCNJ1, KCNJ3, FLNB, HCN1, TAL1, JUN, PPARG
